microRNA set: myelin sheath abaxonal region (GO:0035748)
Species: Mus musculus
Database: miEAA, GO Annotations indirect mature

microRNAs (11):
- mmu-miR-124-3p
- mmu-miR-1927
- mmu-miR-204-5p
- mmu-miR-211-5p
- mmu-miR-223-3p
- mmu-miR-26a-5p
- mmu-miR-329-3p
- mmu-miR-362-3p
- mmu-miR-362-5p
- mmu-miR-466q
- mmu-miR-7b-5p
